Disease: lung cancer (part 1 of 3)
Species: Homo sapiens
Database: Rat Genome Database disease ontology annotations
Description: A respiratory system cancer that is located in the lung.
Identifier: DOID:1324
Synonyms: cancer of lung; cancer of the lung; lung cancers; MAP3K8-RELATED CONDITION; PPP2R1B-RELATED CONDITION; pulmonary cancer
Parent terms: is a respiratory system cancer; is a Lung Neoplasms
Child terms with annotated genes: bronchus cancer (2348); lung carcinoma (2358); pulmonary blastoma (5); adenosquamous lung carcinoma (1); pulmonary neuroendocrine tumor (2); lung metastasis (33)
Further genes annotated only to more specific terms: 1110
Evidence codes: HEP high-throughput expression pattern; IAGP association of genotype and phenotype; IDA direct assay; IEP expression pattern; IGI genetic interaction; IMP mutant phenotype; ISO sequence orthology; ISS sequence or structural similarity

Genes annotated directly (517):
- ABCA1: IAGP from ClinVar; IAGP from ClinVar PMID:15935359
- ABCA4: IAGP from ClinVar; IAGP from ClinVar PMID:28492532
- ABCB6: IAGP from ClinVar PMID:25741868
- ABCC1: IAGP from ClinVar | treatment, ISO PMID:35289739
- ABCC2: IAGP from ClinVar; IAGP from ClinVar PMID:25741868
- ABCC6: IAGP from ClinVar PMID:12384774; IAGP from ClinVar PMID:16086317
- ABCD4: IAGP from ClinVar; IAGP from ClinVar PMID:25741868
- ACAT1: IAGP from ClinVar PMID:28492532
- ACE: IAGP from ClinVar | susceptibility, IAGP PMID:20303010
- ACO1: IAGP from ClinVar; IAGP from ClinVar PMID:25741868
- ACOT9: IAGP from ClinVar; IAGP from ClinVar PMID:25741868
- ACSL3: IAGP from ClinVar; IEP PMID:23936004
- ACTG1: IAGP from ClinVar PMID:24033266
- ACTN4: IAGP from ClinVar PMID:25741868
- ACVRL1: IAGP from ClinVar PMID:25741868
- ADAMTS10: IAGP from ClinVar; IAGP from ClinVar PMID:25741868
- ADAMTS9: IAGP from ClinVar; IAGP from ClinVar PMID:28492532
- ADAMTSL4: IAGP from ClinVar PMID:32123317
- ADK: IAGP from ClinVar PMID:28492532
- AEBP1: IAGP from ClinVar; IAGP from ClinVar PMID:25741868
- AGRN: IAGP from ClinVar; IAGP from ClinVar PMID:25741868
- AK2: IAGP from ClinVar PMID:28492532
- AKAP9: IAGP from ClinVar; IAGP from ClinVar PMID:28492532
- AKT1: IAGP from ClinVar PMID:25741868
- ALK: IAGP from ClinVar; IAGP from ClinVar PMID:22277784
- ALPK3: IAGP from ClinVar PMID:24033266; IAGP from ClinVar PMID:28492532
- ALX4: IAGP from ClinVar; IDA PMID:24037716
- ANKH: IAGP from ClinVar PMID:25741868
- ANKZF1: IAGP from ClinVar PMID:28492532
- AP4M1: IAGP from ClinVar; IAGP from ClinVar PMID:25741868
- ATM: IAGP from ClinVar PMID:11606401
- ATP13A2: IAGP from ClinVar; IAGP from ClinVar PMID:18414213
- ATP7A: IAGP from ClinVar; IAGP from ClinVar PMID:25741868
- ATR: IAGP from ClinVar | treatment, IMP PMID:25010037
- AXIN1: disease progression, IDA PMID:23192643; IEP PMID:21496867 | treatment, IDA PMID:23915259; IEP PMID:32051824
- AXIN2: IAGP from ClinVar | susceptibility, IAGP PMID:25091576; IAGP PMID:28378643
- BBS9: IAGP from ClinVar PMID:25741868
- BMP2: IAGP from ClinVar; IAGP from ClinVar PMID:21515830
- BRAF: IAGP from ClinVar; IAGP from OMIM; IAGP from ClinVar PMID:11313766; 6 more
- BRCA1: IAGP from ClinVar PMID:10486320
- BRCA2: IAGP from ClinVar PMID:10551859; IAGP from ClinVar PMID:11802209; IAGP from ClinVar PMID:25741868
- BRD2: IAGP from ClinVar; IAGP from ClinVar PMID:28492532
- C1QC: IAGP from ClinVar; IAGP from ClinVar PMID:25741868
- C2CD3: IAGP from ClinVar; IAGP from ClinVar PMID:25741868
- C3: IAGP from ClinVar; IAGP from ClinVar PMID:25741868
- C6: IAGP from ClinVar PMID:16199547
- CA12: IEP PMID:22439015
- CACNA1C: IAGP from ClinVar PMID:25741868
- CACNA1S: IAGP from ClinVar PMID:25741868
- CALR: IAGP from ClinVar; IEP PMID:22083347; IEP PMID:24111870 | treatment, IEP PMID:26314964; IMP PMID:12215887; ISO PMID:32161598
- CARD11: IAGP from ClinVar; IAGP from ClinVar PMID:25741868
- CARD9: IAGP from ClinVar PMID:25741868
- CARS2 (cysteinyl-tRNA synthetase 2, mitochondrial): IAGP from ClinVar PMID:25741868
- CASP10: IAGP from ClinVar PMID:25741868
- CASP8: IAGP from ClinVar; IAGP from OMIM; IAGP from ClinVar PMID:25741868
- CC2D2A: IAGP from ClinVar; IAGP from ClinVar PMID:25741868
- CCDC116: IAGP PMID:29193083
- CCDC78: IAGP from ClinVar PMID:28492532
- CCL22: disease progression, IEP PMID:16453150
- CCNG1: treatment, IEP PMID:25472877
- CD164: IAGP from ClinVar | exacerbates, HEP PMID:28903328
- CD8A: IAGP from ClinVar; IAGP from ClinVar PMID:25741868
- CDAN1: IAGP from ClinVar; IAGP from ClinVar PMID:25741868
- CDC14A: IAGP from ClinVar PMID:24033266
- CDC73: exacerbates, HEP PMID:29221126
- CDH1: IAGP from ClinVar PMID:17576681
- CDH23: IAGP from ClinVar PMID:24033266
- CDK20: IAGP from ClinVar; IAGP from ClinVar PMID:25741868
- CDKN1B: disease progression, ISO PMID:20512841
- CDKN1C: ISO PMID:20512841 | disease progression, ISO PMID:20512841
- CELSR2: IAGP from ClinVar; IAGP from ClinVar PMID:28492532
- CENPF (centromere protein F): IAGP from ClinVar PMID:25741868
- CEP104: IAGP from ClinVar; IAGP from ClinVar PMID:25741868
- CEP63: IAGP from ClinVar PMID:18414213
- CFAP418: IAGP from ClinVar; IAGP from ClinVar PMID:28492532
- CFH: IAGP from ClinVar PMID:25741868
- CFTR: susceptibility, IAGP PMID:20116881
- CHD1L: IAGP from ClinVar; IAGP from ClinVar PMID:28492532
- CHD4: IAGP from ClinVar; IAGP PMID:25407497 | ameliorates, HEP PMID:30031117
- CHD7: IAGP from ClinVar; IAGP from ClinVar PMID:25741868
- CHRNA3: IAGP from OMIM; IAGP from ClinVar PMID:18385676; IAGP PMID:23023782; 1 more | onset, IAGP PMID:29416783 | susceptibility, IAGP PMID:19491260; IAGP PMID:22441734; IAGP PMID:23056235; 1 more
- CHRNA5: IAGP from ClinVar PMID:18618000; IAGP PMID:29193083 | susceptibility, IAGP from OMIM; IAGP PMID:20587604; IAGP PMID:21448929; 2 more
- CHRNA7: disease progression, IAGP PMID:25407004
- CHRNB4: susceptibility, IAGP PMID:20587604; IAGP PMID:29416783
- CLCN2: IAGP from ClinVar PMID:25741868
- CLCN5: IAGP from ClinVar PMID:25741868
- CLCNKA: IAGP from ClinVar PMID:25741868
- CLCNKB: IAGP from ClinVar PMID:25741868
- CLPTM1L: IAGP from ClinVar; ISO PMID:24366883 | disease progression, HEP PMID:27062701 | sexual dimorphism, IAGP PMID:21771723 | susceptibility, IAGP PMID:21622582; IAGP PMID:25422207; IAGP PMID:25526467; 1 more
- CNTNAP2: IAGP from ClinVar; IAGP from ClinVar PMID:18414213; IAGP from ClinVar PMID:28492532
- COG6: IAGP from ClinVar; IAGP from ClinVar PMID:28492532
- COL13A1: IAGP from ClinVar; IAGP from ClinVar PMID:25741868
- COL1A1: IAGP from ClinVar; IAGP from ClinVar PMID:11317364; IAGP from ClinVar PMID:16879195
- COL4A2: IAGP from ClinVar; IAGP from ClinVar PMID:22209247; IAGP from ClinVar PMID:25741868
- COL4A5 (collagen type IV alpha 5 chain): IAGP from ClinVar; IAGP from ClinVar PMID:10094548
- COL5A2: IAGP from ClinVar; IAGP from ClinVar PMID:25741868
- COL6A1: IAGP from ClinVar; IAGP from ClinVar PMID:25741868
- COL6A2: IAGP from ClinVar; IAGP from ClinVar PMID:12840783; IAGP from ClinVar PMID:15689448
- COL6A5: sexual dimorphism, IAGP PMID:32193401
- COL9A2: IAGP from ClinVar PMID:17576681
- COL9A3: IAGP from ClinVar; IAGP from ClinVar PMID:25741868
- COMT: IAGP from ClinVar | susceptibility, IAGP PMID:27644662
- COQ8B: IAGP from ClinVar; IAGP from ClinVar PMID:25741868
- COX10: IAGP from ClinVar PMID:22592081
- CPT1A: IAGP from ClinVar PMID:28492532
- CPT2: IAGP from ClinVar PMID:10090476
- CRYBA4: IAGP from ClinVar PMID:28492532
- CRYZ: IAGP from ClinVar; IAGP from ClinVar PMID:25741868
- CSDE1: IAGP from ClinVar; IAGP from ClinVar PMID:28492532
- CSF1R: exacerbates, IEP PMID:29323162 | susceptibility, IAGP PMID:25144241
- CSMD3: IAGP from ClinVar; IAGP from ClinVar PMID:25741868
- CTNNB1: treatment, IEP PMID:32051824
- CUBN: IAGP from ClinVar PMID:22277662
- CYC1: IAGP from ClinVar; IAGP from ClinVar PMID:25741868
- CYP1A1: IAGP PMID:16696009
- CYP24A1: IAGP from ClinVar; IEP PMID:16180015 | sexual dimorphism, IAGP PMID:31264381
- CYP2A6: IAGP from ClinVar; IAGP from OMIM
- DAB2IP (DAB2 interacting protein): sexual dimorphism, IAGP PMID:22046421
- DAGLA: IAGP from ClinVar; IAGP PMID:25592173
- DCTN1 (dynactin subunit 1): IAGP from ClinVar; IAGP from ClinVar PMID:19506225
- DEPDC5: IAGP from ClinVar; IAGP from ClinVar PMID:25741868
- DGAT1: IAGP from ClinVar PMID:25741868
- DGUOK: IAGP from ClinVar PMID:17073823
- DHODH: IAGP from ClinVar PMID:25741868
- DIAPH3: IAGP from ClinVar; IAGP from ClinVar PMID:28492532
- DICER1: IAGP from ClinVar PMID:25741868 | exacerbates, ISO PMID:19903759
- DIS3 (DIS3 exosome endoribonuclease and 3'-5' exoribonuclease): IAGP from ClinVar; IAGP from ClinVar PMID:25741868
- DMD: IAGP from ClinVar PMID:18583217
- DMGDH: IAGP from ClinVar PMID:25741868
- DMXL2: IAGP from ClinVar; IAGP from ClinVar PMID:25741868
- DNAH1: IAGP from ClinVar; IAGP from ClinVar PMID:25741868
- DNAH11: IAGP from ClinVar; IAGP from ClinVar PMID:24033266; IAGP from ClinVar PMID:25741868
- DNAH5: IAGP from ClinVar; IAGP from ClinVar PMID:24033266
- DNAH8: IAGP from ClinVar; IAGP from ClinVar PMID:25741868
- DNAI7: ameliorates, ISO PMID:14583591
- DNAJB11: IAGP from ClinVar PMID:25741868
- DNAJC6: IAGP from ClinVar PMID:25741868
- DNMT1: IAGP from ClinVar | disease progression, IEP PMID:21496867; IEP PMID:24548441
- DNMT3A: disease progression, IEP PMID:24548441
- DNMT3B: IAGP from ClinVar | disease progression, IEP PMID:24548441
- DOCK8: IAGP from ClinVar; IAGP from ClinVar PMID:17576681; IAGP from ClinVar PMID:24033266
- DPYD: IAGP from ClinVar; IAGP from ClinVar PMID:10071185
- DRC4: IAGP from ClinVar; IAGP from ClinVar PMID:28492532
- DRD2: IAGP from ClinVar PMID:25741868
- DSG2: IAGP from ClinVar; IAGP from ClinVar PMID:24033266
- DUOX2: IAGP from ClinVar PMID:17576681
- DVL3: IAGP PMID:29193083
- DYNC1H1: IAGP from ClinVar; IAGP from ClinVar PMID:25741868
- DYNC2I2: IAGP from ClinVar PMID:28492532
- DYNC2LI1: IAGP from ClinVar; IAGP from ClinVar PMID:25741868
- DYSF: IAGP from ClinVar; IAGP from ClinVar PMID:25741868; IAGP from ClinVar PMID:28492532
- EGFR: IAGP from ClinVar; IAGP from ClinVar PMID:15118073; IAGP from ClinVar PMID:15623594; 26 more | susceptibility, IAGP from OMIM
- EGFR-AS1: IAGP from ClinVar PMID:17285735
- EGLN3: IAGP from ClinVar; IAGP from ClinVar PMID:25741868
- EIF2AK4: IAGP from ClinVar; IAGP from ClinVar PMID:28492532
- EIF2B3: IAGP from ClinVar PMID:25741868
- ELN: IAGP from ClinVar PMID:17576681
- EOGT: IAGP from ClinVar PMID:25741868
- EP300: IAGP from ClinVar; IAGP from ClinVar PMID:15706485; IAGP from ClinVar PMID:25741868
- ERBB2: IAGP from OMIM; IAGP from ClinVar PMID:25741868
- ERCC5: susceptibility, IEP PMID:10910954
- ERCC6: IAGP from ClinVar; IAGP from OMIM; IAGP from ClinVar PMID:10196384; 7 more | disease progression, IAGP PMID:17855454 | susceptibility, IAGP PMID:17854076; IEP PMID:10910954
- ESCO2: severity, IEP PMID:33573689
- EXO1: IAGP from ClinVar PMID:28492532
- EXT1: IAGP from ClinVar PMID:25741868
- EZH2: IAGP from ClinVar | susceptibility, IAGP PMID:19901851
- FANCA: IAGP from ClinVar; IAGP from ClinVar PMID:15643609
- FASLG: IAGP from ClinVar; IAGP from OMIM; IAGP from ClinVar PMID:17605793; 1 more
- FASN: IAGP from ClinVar; IAGP from ClinVar PMID:25741868
- FAT1: IAGP from ClinVar; IAGP from ClinVar PMID:25741868
- FAT2: IAGP from ClinVar PMID:28492532
- FDXR: IAGP from ClinVar PMID:25741868
- FGF9: ISS from MouseDO
- FKBP10: IAGP from ClinVar; IAGP from ClinVar PMID:25741868
- FOXA1: disease progression, IGI PMID:31221478
- FOXM1: ISS from MouseDO
- FRAS1: IAGP from ClinVar; IAGP from ClinVar PMID:25741868
- FREM1: IAGP from ClinVar; IAGP from ClinVar PMID:25736269; IAGP from ClinVar PMID:25741868
- FUS: IAGP from ClinVar; IAGP from ClinVar PMID:28492532
- FUT7: IEP PMID:29228607
- GANAB: IAGP from ClinVar; IAGP from ClinVar PMID:25741868
- GATA1 (GATA binding protein 1): IEP PMID:28814673
- GC: disease progression, IEP PMID:22556021
- GCK: IAGP from ClinVar PMID:27269892
- GNB4: IAGP from ClinVar PMID:25741868
- GPC3: IAGP from ClinVar; IAGP from ClinVar PMID:25741868
- GPD1 (glycerol-3-phosphate dehydrogenase 1): IAGP from ClinVar PMID:28492532
- GPT2: IAGP from ClinVar; IAGP from ClinVar PMID:25741868
- GPX1: IAGP PMID:16615267 | exacerbates, IAGP PMID:32850411 | susceptibility, IAGP PMID:11103801; IAGP PMID:15192016; IAGP PMID:23516596
- GPX3: treatment, IEP PMID:26767034; IEP PMID:33255360
- GRHL2: IAGP from ClinVar; IAGP from ClinVar PMID:24033266
- GSTM1: resistance, IAGP PMID:19428374
- GSTT1: susceptibility, IAGP PMID:20542754
- GUCY2C: IAGP from ClinVar PMID:25741868
- HACE1: IAGP from ClinVar; IAGP from ClinVar PMID:25741868
- HAL: IAGP from ClinVar; IAGP from ClinVar PMID:28492532
- HBB: ISO PMID:40496615 | disease progression, IEP PMID:40496615 | treatment, IEP PMID:38679728
- HIBCH: IAGP from ClinVar PMID:25741868
- HIP1: IAGP from ClinVar; IAGP from ClinVar PMID:25741868
- HIVEP1 (HIVEP zinc finger 1): IAGP from ClinVar PMID:28492532
- HK1: IAGP from ClinVar; IAGP from ClinVar PMID:25741868
- HNRNPL (heterogeneous nuclear ribonucleoprotein L): IAGP from ClinVar | severity, IMP PMID:20972334
- HOMER2: IAGP from ClinVar PMID:25741868; IAGP from ClinVar PMID:28492532
- HP: ISO PMID:19794824
- HPS1: IAGP from ClinVar PMID:25741868
- HPS5: IAGP from ClinVar; IAGP from ClinVar PMID:25741868
- HS3ST2: IDA PMID:12527896
- HSD17B4: IAGP from ClinVar; IAGP from ClinVar PMID:25741868
- HSPG2: IAGP from ClinVar; IAGP from ClinVar PMID:25741868; IAGP from ClinVar PMID:26467025
- HTRA1: IAGP from ClinVar PMID:25741868
- HYAL2: IAGP from ClinVar PMID:25741868
- IDH2: IMP PMID:30128035
- IFIH1: IAGP from ClinVar PMID:25741868
- IFT81: IAGP from ClinVar PMID:25741868
- IGSF10: IAGP from ClinVar PMID:25741868
- IL12RB1 (interleukin 12 receptor subunit beta 1): IAGP from ClinVar PMID:28492532
- IL1R2: susceptibility, IAGP PMID:30895747
- IL1RN: IAGP from ClinVar PMID:25741868
- IL23R: IAGP from ClinVar PMID:28492532
- INF2: IAGP from ClinVar PMID:23515051
- INVS: IAGP from ClinVar; IAGP from ClinVar PMID:25741868
- IREB2: IMP PMID:20405006 | susceptibility, IAGP PMID:26310313; IAGP PMID:28453699
- IRF1: IAGP from OMIM
- IRS4: treatment, IMP PMID:33894221
- ITGA3: IAGP from ClinVar; IAGP from ClinVar PMID:25741868
- ITGA4: IAGP from ClinVar; IAGP from ClinVar PMID:25741868
- ITPR1: IAGP from ClinVar; IAGP from ClinVar PMID:25741868
- JAG2: IAGP from ClinVar; IAGP from ClinVar PMID:25741868
- JAK3: IAGP from ClinVar; IAGP from ClinVar PMID:25741868; IAGP from ClinVar PMID:28492532
- JPH2: IAGP from ClinVar PMID:24033266
- KAT6A: IAGP from ClinVar PMID:28492532
- KCND3: IAGP from ClinVar; IAGP from ClinVar PMID:11310586
- KDM4A: IAGP from ClinVar; IEP PMID:23168260
- KDM4B: IAGP from ClinVar; IEP PMID:21930796
- KDM6A: IAGP from ClinVar | exacerbates, ISO PMID:29632194
- KIF1C: IAGP from ClinVar; IAGP from ClinVar PMID:25741868
- KIF26B: IAGP from ClinVar; IAGP from ClinVar PMID:25741868
- KIT: IAGP from ClinVar PMID:25741868
- KMT2D: IAGP from ClinVar; IAGP from ClinVar PMID:25741868
- KNL1 (kinetochore scaffold 1): IAGP from ClinVar; IAGP from ClinVar PMID:25741868
- KRAS (KRas proto-oncogene, GTPase): IAGP from ClinVar; IAGP from OMIM; IAGP from ClinVar PMID:11668624; 7 more
- LAMA1: IAGP from ClinVar; IAGP from ClinVar PMID:16199547; IAGP from ClinVar PMID:25741868
- LAMA2: IAGP from ClinVar PMID:12552556
- LAMA4: IAGP from ClinVar; IAGP from ClinVar PMID:17576681
- LAMA5: IAGP from ClinVar; IAGP from ClinVar PMID:18594871; IAGP from ClinVar PMID:25741868
- LAMB2 (laminin subunit beta 2): IAGP from ClinVar; IAGP from ClinVar PMID:20556798; IAGP from ClinVar PMID:25741868
- LARGE1: IAGP from ClinVar; IAGP from ClinVar PMID:25741868
- LCK: IAGP from ClinVar PMID:25741868
- LHX8: IAGP from ClinVar PMID:25741868
- LIG1: IAGP from ClinVar; IAGP from ClinVar PMID:24033266
- LMAN1: IAGP from ClinVar PMID:25741868; IAGP from ClinVar PMID:28492532
- LOC126860048: IAGP from ClinVar PMID:28492532
- LOC126860933: IAGP from ClinVar PMID:25741868
- LPL: IAGP from ClinVar PMID:25741868
- LRP10: IAGP from ClinVar; IAGP from ClinVar PMID:25741868
- LRP1B: IAGP from ClinVar | severity, IAGP PMID:33219256
- LRP2: IAGP from ClinVar; IAGP from ClinVar PMID:25741868
- LRP5 (LDL receptor related protein 5): IAGP from ClinVar PMID:15024691; IAGP from ClinVar PMID:25741868
- LZTR1: IAGP from ClinVar PMID:16199547
- MAP2K4: IAGP from ClinVar | ameliorates, IAGP PMID:20554746
- MAP3K6: IAGP from ClinVar PMID:25741868
- MAP3K8: IAGP from ClinVar; IAGP from OMIM; IAGP from ClinVar PMID:25741868; 1 more | exacerbates, ISO PMID:26300007
- MAT2A: treatment, IDA PMID:34258296
- MBD1: IAGP from ClinVar | susceptibility, IAGP PMID:16284366; IAGP PMID:18668384
- MBD4: susceptibility, IAGP PMID:18495292
- MBL2: susceptibility, IAGP PMID:19959685
- MCL1 (MCL1 apoptosis regulator, BCL2 family member): IAGP PMID:21887682; IEP PMID:28776569 | ameliorates, IMP PMID:31662324
- MEF2D: treatment, IEP PMID:25472877
- MEGF8: IAGP from ClinVar; IAGP from ClinVar PMID:28492532
- MFAP5: IAGP from ClinVar PMID:25741868
- MFN2: IAGP from ClinVar; IAGP from ClinVar PMID:16043786
- MIR122: treatment, IEP PMID:25472877
- MIR127: ISO PMID:20237410
- MIR136 (microRNA 136): ISO PMID:20237410 | ameliorates, IDA PMID:34258296
- MIR152: IEP PMID:26958084
- MIR193A: IDA PMID:27669434 | ameliorates, IMP PMID:27821145; IMP PMID:29183007 | treatment, ISO PMID:35289739
- MIR196A2: HEP PMID:39888730
- MIR205: ISO PMID:20237410
- MIR21: IEP PMID:22638884 | ameliorates, ISO PMID:22618808
- MIR222: ameliorates, IMP PMID:26909602
- MIR31: ISO PMID:20237410 | disease progression, IEP PMID:25765717
- MIR337: HEP PMID:20237410
- MIR376A1: ISO PMID:20237410
- MIR379: ISO PMID:20237410
- MIR410: ISO PMID:20237410
- MIR431: ISO PMID:20237410
- MIR98: treatment, ISO PMID:35289739
- MIRLET7BHG: susceptibility, IAGP PMID:26199339
- MKI67: ameliorates, IEP PMID:29183007
- MLH1: IAGP from ClinVar; IAGP PMID:21093954 | susceptibility, IAGP PMID:25252909
- MMAA: IAGP from ClinVar PMID:25741868
- MMP1: IAGP PMID:15718477; IAGP PMID:19963114 | susceptibility, IAGP PMID:11691799
- MMP13: IAGP from ClinVar PMID:16199547
- MMP19: IAGP from ClinVar PMID:25741868
- MMP3: IAGP from ClinVar; IEP PMID:20216542
- MOCS1: IAGP from ClinVar; IAGP from ClinVar PMID:28492532
- MORC2: IAGP from ClinVar; IAGP from ClinVar PMID:25741868
- MPO: IAGP PMID:15718477
- MPZL2: IAGP from ClinVar PMID:25741868
- MPZL3: IAGP PMID:29193083
- MRPL3: IAGP from ClinVar; IAGP from ClinVar PMID:25741868
- MSH2: IAGP from ClinVar | susceptibility, IAGP PMID:25252909
- MSH6: IAGP from ClinVar PMID:25741868
- MTR: IAGP from ClinVar; IAGP from ClinVar PMID:28492532
- MVD (mevalonate diphosphate decarboxylase): IAGP from ClinVar; IAGP from ClinVar PMID:25741868
- MYC: treatment, IEP PMID:32051824
- MYD88: exacerbates, IMP PMID:22938463
- MYH11: IAGP from ClinVar PMID:25741868
- MYH14: IAGP from ClinVar; IAGP from ClinVar PMID:24033266
- MYH3: IAGP from ClinVar; IAGP from ClinVar PMID:25741868
- MYH9: IAGP from ClinVar; IAGP from ClinVar PMID:25741868
- MYLK (myosin light chain kinase): IAGP from ClinVar; IAGP from ClinVar PMID:25741868
- MYO15A: IAGP from ClinVar; IAGP from ClinVar PMID:28492532
- MYO16: IAGP from ClinVar PMID:25741868
- MYO7A: IAGP from ClinVar; IAGP from ClinVar PMID:24033266
- MYOZ2: IAGP from ClinVar PMID:25741868
- NAT2: susceptibility, IAGP PMID:19558213
- NBEA: IAGP from ClinVar; IAGP from ClinVar PMID:25741868
- NCOA6: IAGP PMID:10567404
- NDRG1: IAGP from ClinVar PMID:25741868
- NDUFA9: IAGP from ClinVar; IAGP from ClinVar PMID:28492532
- NDUFS2: IAGP from ClinVar PMID:17576681
- NDUFV1: IAGP from ClinVar PMID:28492532
- NDUFV3: IAGP from ClinVar PMID:24033266
- NEBL: IAGP from ClinVar PMID:28492532
- NEK9: IAGP from ClinVar PMID:16199547
- NF1: IAGP from ClinVar; IAGP from ClinVar PMID:10712197
- NFKB1: IAGP from ClinVar | disease progression, IEP PMID:26300007 | exacerbates, ISO PMID:26300007
- NFKB2: IAGP from ClinVar PMID:24033266
- NFKBIA: susceptibility, IAGP PMID:26870106
- NIPBL: IAGP from ClinVar; IAGP from ClinVar PMID:25741868
- NOD2: IAGP from ClinVar; IAGP from ClinVar PMID:11875755 | susceptibility, IAGP PMID:16267612
- NOS2: IAGP PMID:24408018
- NPHP1: IAGP from ClinVar; IAGP from ClinVar PMID:25741868
- NPRL3: IAGP from ClinVar PMID:25741868
- NR3C2: IAGP from ClinVar PMID:25741868
- NUP155: IAGP from ClinVar; IAGP from ClinVar PMID:25741868
- NUS1: IAGP from ClinVar PMID:28492532
- OGDH: IAGP from ClinVar; IAGP from ClinVar PMID:28492532
- OSBPL2: IAGP from ClinVar; IAGP from ClinVar PMID:24033266
- OTOF: IAGP from ClinVar PMID:24033266
- OTOG: IAGP from ClinVar PMID:25741868
- OTX1: IAGP from ClinVar; IAGP from ClinVar PMID:28492532
- P2RX2: IAGP from ClinVar PMID:24033266
- P3H1: IAGP from ClinVar; IAGP from ClinVar PMID:25741868
- P3H2: IAGP from ClinVar; IAGP from ClinVar PMID:28492532
- PACS1: IAGP from ClinVar; IAGP from ClinVar PMID:25741868
- PACS2: IAGP from ClinVar PMID:25741868; IAGP from ClinVar PMID:28492532
- PALB2: IAGP from ClinVar PMID:17200668
- PANK2: IAGP from ClinVar; IAGP from ClinVar PMID:25741868
- PCCB: IAGP from ClinVar PMID:25741868
- PDGFRB (platelet derived growth factor receptor beta): IAGP from ClinVar PMID:25741868
- PEX6: IAGP from ClinVar; IAGP from ClinVar PMID:25741868
- PGAP1: IAGP from ClinVar; IAGP from ClinVar PMID:24784135; IAGP from ClinVar PMID:25741868
- PHGDH: IAGP from ClinVar PMID:25741868; IAGP from ClinVar PMID:28492532
- PHKA2: IAGP from ClinVar; IAGP from ClinVar PMID:17689125
- PHKG2: IAGP from ClinVar PMID:28492532
- PHYH: IAGP from ClinVar PMID:17576681
- PIGG: IAGP from ClinVar; IAGP from ClinVar PMID:25741868
- PIK3CA: IAGP from ClinVar; IAGP from OMIM; IAGP from ClinVar PMID:17376864; 2 more
- PKD1: IAGP from ClinVar; IAGP from ClinVar PMID:25741868
- PKHD1: IAGP from ClinVar; IAGP from ClinVar PMID:25741868
- PLCG1: IAGP from ClinVar | exacerbates, ISO PMID:33077911
- PLCG2: IAGP from ClinVar; IAGP from ClinVar PMID:28492532
- PLEC: IAGP from ClinVar; IAGP from ClinVar PMID:18414213
- PML: IAGP from ClinVar | ameliorates, ISO PMID:25486572
- PMS2 (PMS1 homolog 2, mismatch repair system component): IAGP from ClinVar PMID:23709753
- PNPLA8: IAGP from ClinVar PMID:25741868
- POLE: IAGP from ClinVar; IAGP from ClinVar PMID:25741868; IAGP from ClinVar PMID:28492532 | severity, IAGP PMID:17855454
- POLR3A: IAGP from ClinVar; IAGP from ClinVar PMID:25741868
- POMT1: IAGP from ClinVar; IAGP from ClinVar PMID:18414213
- POT1: IAGP from ClinVar; IAGP PMID:19285750; IAGP PMID:27459707; 1 more
- PPIB: IAGP from ClinVar PMID:25741868
- PPP2R1B: IAGP from ClinVar; IAGP from OMIM
- PRDM1: disease progression, IEP PMID:28378641
- PREPL: IAGP from ClinVar; IAGP from ClinVar PMID:25741868
- PRKAR1A: IAGP from ClinVar PMID:25741868
- PRKN: IAGP from ClinVar; IAGP from OMIM; IAGP from ClinVar PMID:10072423; 6 more
- PSTPIP1: IAGP from ClinVar PMID:28492532
- PTCH1: IAGP from ClinVar PMID:28492532
- PTGS2: ISO PMID:21303331
- PTS (6-pyruvoyltetrahydropterin synthase): IAGP from ClinVar; IAGP from ClinVar PMID:28492532
- PYCR1: IAGP from ClinVar PMID:19576563
- PYROXD1: IAGP from ClinVar PMID:25741868
- RAC1: IAGP from ClinVar | treatment, IAGP PMID:27299748
- RAD52: IAGP from ClinVar | susceptibility, IAGP PMID:18449888; IAGP PMID:22382497
- RAPSN: IAGP from ClinVar PMID:25741868
- RB1: IAGP from ClinVar; IAGP from ClinVar PMID:25741868
- RBFOX1: IAGP from ClinVar PMID:25741868
- RBM10: IAGP from ClinVar | onset, IAGP PMID:33219256
- RECQL: IMP PMID:18422747
- RECQL4: IAGP from ClinVar; IAGP from ClinVar PMID:17576681
- RELN: IAGP from ClinVar; IAGP from ClinVar PMID:25741868
- RGS6: IAGP from ClinVar PMID:25741868
- RICTOR: IAGP from ClinVar; IAGP PMID:26370156
- RIGI: IAGP from ClinVar; IAGP from ClinVar PMID:25741868
- RNASEH1: IAGP from ClinVar; IAGP from ClinVar PMID:25741868
- RNASET2 (ribonuclease T2): IAGP from ClinVar; IAGP PMID:29193083
